Disease: juvenile myelomonocytic leukemia
Species: Homo sapiens
Database: GenCC gene-disease validity submissions
Identifier: MONDO:0011908

Genes (1):
- CBL (Cbl proto-oncogene): strong (autosomal dominant, Labcorp Genetics (formerly Invitae)) PMID:20694012 PMID:23823657

Shown not to apply (1):
- ARHGAP26 (Rho GTPase activating protein 26): no known disease relationship (unknown, Ambry Genetics)
